dendritic transport of messenger ribonucleoprotein complex
Bos taurus, Gene Ontology annotations

The directed movement of a messenger ribonucleoprotein complex along microtubules in nerve cell dendrites.

Identifier: GO:0098963
Synonyms: dendritic transport of mRNA RNP complex
Parent terms: is a dendritic transport
Aspect: biological process
Evidence codes: IEA electronic annotation

Genes annotated directly (1):
- SFPQ (splicing factor proline and glutamine rich): involved in, IEA
